Set: intracranial thrombosis
Species: Homo sapiens
Database: Harmonizome dataset DISEASES Text-mining Gene-Disease Association Evidence Scores
Set type: disease
Association: gene-disease associations from automated text-mining of biomedical literature
Measurement: association by text-mining

Genes (101):
- SERPINC1 (serpin family C member 1)
- F3 (coagulation factor III, tissue factor)
- ASRGL1 (asparaginase and isoaspartyl peptidase 1)
- PROS1 (protein S)
- F5 (coagulation factor V)
- PLAT (plasminogen activator, tissue type)
- PLG (plasminogen)
- F10 (coagulation factor X)
- F2 (coagulation factor II, thrombin)
- FUBP3 (far upstream element binding protein 3)
- ITGA2B (integrin subunit alpha 2b)
- PROC (protein C, inactivator of coagulation factors Va and VIIIa)
- AGTR2 (angiotensin II receptor type 2)
- STXBP5 (syntaxin binding protein 5)
- PGBD1 (piggyBac transposable element derived 1)
- VWF (von Willebrand factor)
- SERPIND1 (serpin family D member 1)
- SELP (selectin P)
- F8 (coagulation factor VIII)
- ADAMTS18 (ADAM metallopeptidase with thrombospondin type 1 motif 18)
- SERPINF2 (serpin family F member 2)
- THBD (thrombomodulin)
- CBS (cystathionine beta-synthase)
- PIGA (phosphatidylinositol glycan anchor biosynthesis class A)
- F7 (coagulation factor VII)
- PPBP (pro-platelet basic protein)
- MTHFR (methylenetetrahydrofolate reductase)
- P2RY12 (purinergic receptor P2Y12)
- PRCP (prolylcarboxypeptidase)
- SERPINE2 (serpin family E member 2)
- KLKB1 (kallikrein B1)
- PF4 (platelet factor 4)
- F2R (coagulation factor II thrombin receptor)
- FUT7 (fucosyltransferase 7)
- RNF34 (ring finger protein 34)
- TLN1 (talin 1)
- BLVRA (biliverdin reductase A)
- IGHV3-30 (immunoglobulin heavy variable 3-30)
- CPB2 (carboxypeptidase B2)
- STX4 (syntaxin 4)
- VAV3 (vav guanine nucleotide exchange factor 3)
- F11 (coagulation factor XI)
- CDSN (corneodesmosin)
- ZNF85 (zinc finger protein 85)
- SERPINE1 (serpin family E member 1)
- APOH (apolipoprotein H)
- KNG1 (kininogen 1)
- DDAH1 (dimethylarginine dimethylaminohydrolase 1)
- SCARB2 (scavenger receptor class B member 2)
- ANXA2 (annexin A2)
- PDGFD (platelet derived growth factor D)
- CD36 (CD36 molecule (CD36 blood group))
- FYN (FYN proto-oncogene, Src family tyrosine kinase)
- CTSH (cathepsin H)
- AOC2 (amine oxidase copper containing 2)
- S100A10 (S100 calcium binding protein A10)
- SCARB1 (scavenger receptor class B member 1)
- SDHAF2 (succinate dehydrogenase complex assembly factor 2)
- APLP2 (amyloid beta precursor like protein 2)
- NOS3 (nitric oxide synthase 3)
- SERPINB1 (serpin family B member 1)
- SRC (SRC proto-oncogene, non-receptor tyrosine kinase)
- BDKRB2 (bradykinin receptor B2)
- PLA2G7 (phospholipase A2 group VII)
- AKT3 (AKT serine/threonine kinase 3)
- GP6 (glycoprotein VI platelet)
- LAX1 (lymphocyte transmembrane adaptor 1)
- PCLAF (PCNA clamp associated factor)
- PLIN1 (perilipin 1)
- PROCR (protein C receptor)
- SERPINA5 (serpin family A member 5)
- VAV1 (vav guanine nucleotide exchange factor 1)
- TBXA2R (thromboxane A2 receptor)
- PDE4D (phosphodiesterase 4D)
- GNB3 (G protein subunit beta 3)
- APOE (apolipoprotein E)
- MFGE8 (milk fat globule EGF and factor V/VIII domain containing)
- CLEC3A (C-type lectin domain family 3 member A)
- CLEC2B (C-type lectin domain family 2 member B)
- P4HB (prolyl 4-hydroxylase subunit beta)
- ANXA5 (annexin A5)
- CLEC10A (C-type lectin domain containing 10A)
- MPL (MPL proto-oncogene, thrombopoietin receptor)
- FIP1L1 (factor interacting with PAPOLA and CPSF1)
- COX5A (cytochrome c oxidase subunit 5A)
- C3 (complement C3)
- PDGFRA (platelet derived growth factor receptor alpha)
- VASP (vasodilator stimulated phosphoprotein)
- P2RX7 (purinergic receptor P2X 7)
- POMC (proopiomelanocortin)
- SELPLG (selectin P ligand)
- CX3CL1 (C-X3-C motif chemokine ligand 1)
- AKT2 (AKT serine/threonine kinase 2)
- LDLR (low density lipoprotein receptor)
- NOX4 (NADPH oxidase 4)
- CTSG (cathepsin G)
- PDE4A (phosphodiesterase 4A)
- LYN (LYN proto-oncogene, Src family tyrosine kinase)
- CD63 (CD63 molecule)
- SST (somatostatin)
- MAP4 (microtubule associated protein 4)
